GO term: DNA recombinase auxiliary factor complex
Species: Sus scrofa
Database: Gene Ontology annotations
Description: A protein complex that binds to a recombinase and incrseases its activity.
Identifier: GO:0120231
Synonyms: DNA recombinase accessory factor complex; DNA recombinase activator complex
Parent terms: is a enzyme activator complex
Aspect: cellular component
Evidence codes: IBA biological aspect of ancestor

Genes annotated directly (1):
- PSMC3IP (PSMC3 interacting protein): part of, IBA
